# ZNF416 (zinc finger protein 416)

Organism: Homo sapiens
Source: ChEA3 tissue library, cervix
Content: genes co-expressed with the factor in samples of this tissue

Co-expressed genes (300):
GCC1, ZKSCAN4, ALKBH3, GPATCH3, ZNF304, VIPAS39, ZSCAN21, ZNF689, MRPL9, POLR1E, TIMM22, TMEM11, ALKBH1, ZBTB9, ZNF530, MAIP1, GMPR2, KTI12, RPL37A, SNAPIN, SPATA2, BRF2, CBLL1, POLR2C, GRPEL1,
ZNF134, HARS2, DCPS, EIF2B2, BOD1, TRIAP1, CYREN, MRPS7, RP11-260A9.1, SMG8, TEKT4P2, STYXL1, MIEF1, LSM2, LSM1, PRADC1, ZNF155, BCS1L, DEDD, CKS1B, RP11-863K10.4, PRKAG1, ILF2, ZNF614, HDAC3,
TTC4, UQCRFS1, BYSL, YKT6, RP11-475I24.7, LYPD8, S100A13, ZNF717, NOP14, TEX261, POLR1D, ATG101, MAK16, RPL5, IFI27L1, RTN4IP1, GRPEL2, TIGD6, ZBED8L, KDM4D, MRPL37, MRPL11, CES1P2, POGLUT2, CHCHD6,
LRRC59, GATB, HAX1, CCNQ, TMEM203, PEF1, VPS72, LNP1, UBE2I, MAGEA2B, SLC35A4, UBE2Q1, ZC3HC1, RP11-548K12.4, RAB41, MED27, STOML2, ZNF576, BUD31, KIAA1191, MTERF1, RBM8A, HARS1, AAR2, MUL1,
PTGDR2, NME1, MRM3, SMARCD1, DDX28, ZNF79, ZNF420, RBM15B, HNRNPA0, TBCE, TAF7, C1GALT1C1L, LTAP1, RP11-495P10.9, AC012314.19, SNRNP40, TMOD4, GINS2, SF3A3, STRAP, ATPAF1, ZCCHC3, MTRNR2L2, FARSB, YTHDF1,
MRPS15, MYG1, MAGEA11, WDR53, MRPL58, LYLDT1, UBE2D2, ZNF263, TXNL4A, CRIPTOP7, ARPC5L, PI4KB, RFESD, HASPIN, POLE3, PITHD1, RPUSD2, ELOF1, TNFAIP1, RRAGA, STK16, DMAC1, GID8, GAR1, DOC2GP,
HMBS, CDC25C, SARS1, C8orf33, ENSA, CHAMP1, NOP16, DCTN2, CSTF2T, ZNF30, RP5-1028K7.3, PSMC5, BIRC5, ELP5, RER1, PPP2R5D, NABP2, YARS1, RP11-51F16.9, GINS3, R3HCC1, NXT1, SAE1, TUSC3, MLLT11,
HCCS, APH1A, POP4, FBXW11, PABPC1L2A, CEBPE, GLUD1, DNAJC9, TP53RK, RNF167, COPS6, AL022344.2, PNO1, TAF10, PPP1R8, PHF5A, S100A1, ZNF227, ZNF45, ASAH2B, PSME3, ZNF140, AC242988.1, CSAG2, TOMM22,
SYCE2, PARP2, RHOQP1, KRT18P34, ZMAT2, JPT1, PEX12, SSRP1, KAT5, SH2D2A, CCT4, PEX39, LAMTOR1, SRA1, TFPT, SRP68, GLS2, EIF4E2, CDK4, FTSJ3, FADD, PA2G4, NELFE, ANO4, FAM86MP,
HSPA14, ASB13, NRSN2, AKIRIN2, PHB1, ANKRD53, CDCA8, MRPS18A, FAM43A, YME1L1, NME2, ARL2BP, TUBA4A, NPM3, MSL3B, NT5DC1, TXNL4B, TAF7L, UTP3, USP30, KCNJ18, MRTO4, SLC50A1, GNL3LP1, FBL,
HDDC2, DDX19B, ZNF668, RACK1, AKIRIN1, SURF2, PPP2CB, NAA11, SPEF1, CHTOP, CCT7, PDCD2L, MDH2, ZKSCAN5, H4C15, AC073072.1, ENOPH1, CNOT7, LCMT1, PRELID1, SMYD5, QDPR, NDUFA8, TXNDC12, ZNF473,
LRRC73, RP11-343C2.11, WDR38, DLAT, EMC8, NAXE, SZRD1, LRRC47, MRFAP1, GPANK1, CDC20, POM121B, SHC1, TCTA, PRTFDC1, DCAF11, DDAH1, PDRG1, ANKRD13C-DT, GEMIN8, CHCHD4, WBP1, PRPF31, ELP2, DIABLO
